Organism: Homo sapiens
Source: Harmonizome dataset SynGO Synaptic Gene Annotations
Set type: biological term
Association: gene-biological terms associations from curated gene annotations
Measurement: association by literature curation

Genes (18):
AP2A1, SH3GLB2, AP2B1, FCHO1, HIP1R, NRN1, ITSN1, RNF216, AMPH, CALY, EPN2, DNM2, PICK1, EPS15, SYNE1, CLTC, PICALM, CLTA

Gene list: postsynaptic endocytic zone
